Human Inh L3-6 VIP ZIM2-AS1
Homo sapiens, Enrichr library Allen Brain Atlas 10x scRNA 2021

Set type: marker genes of a cell type
Resource: https://portal.brain-map.org/

Up-regulated or higher (98):
- NR2F1 (nuclear receptor subfamily 2 group F member 1)
- KCNK12 (potassium two pore domain channel subfamily K member 12)
- N4BP2 (NEDD4 binding protein 2)
- ADCY3 (adenylate cyclase 3)
- SPANXA2-OT1 (SPANXA2 overlapping transcript 1)
- BCHE (butyrylcholinesterase)
- LOC101928283 (uncharacterized LOC101928283)
- DKK2 (dickkopf Wnt signaling pathway inhibitor 2)
- MAGEC3 (MAGE family member C3)
- ZNF618 (zinc finger protein 618)
- CRMP1 (collapsin response mediator protein 1)
- USP11 (ubiquitin specific peptidase 11)
- FAM133A (family with sequence similarity 133 member A)
- LOC105379364 (uncharacterized LOC105379364)
- PTGFR (prostaglandin F receptor)
- NAP1L3 (nucleosome assembly protein 1 like 3)
- IL12RB2 (interleukin 12 receptor subunit beta 2)
- KLF3-AS1 (KLF3 antisense RNA 1)
- MB21D2 (Mab-21 domain containing 2)
- RPL28 (ribosomal protein L28)
- LOC100288798
- LINC00472 (long independently transcribed non-coding RNA 472)
- DNAJC12 (DnaJ heat shock protein family (Hsp40) member C12)
- ADISSP (adipose secreted signaling protein)
- RPS5 (ribosomal protein S5)
- GPD2 (glycerol-3-phosphate dehydrogenase 2)
- EIF2AK2 (eukaryotic translation initiation factor 2 alpha kinase 2)
- GTF2F2 (general transcription factor IIF subunit 2)
- LOC105377040
- RGMA (repulsive guidance molecule BMP co-receptor a)
- CACNA1I (calcium voltage-gated channel subunit alpha1 I)
- TMEM145 (transmembrane protein 145)
- DTD1 (D-aminoacyl-tRNA deacylase 1)
- HMGN2 (high mobility group nucleosomal binding domain 2)
- HPCAL4 (hippocalcin like 4)
- GK5 (glycerol kinase 5)
- LOC105369508
- RPL10 (ribosomal protein L10)
- ZNF10 (zinc finger protein 10)
- SNX3 (sorting nexin 3)
- CC2D1A (coiled-coil and C2 domain containing 1A)
- LOC105372025
- RCAN1 (regulator of calcineurin 1)
- LOC105378988
- SLITRK1 (SLIT and NTRK like family member 1)
- ABCC4 (ATP binding cassette subfamily C member 4 (PEL blood group))
- SGCB (sarcoglycan beta)
- RPL41 (ribosomal protein L41)
- AMOTL1 (angiomotin like 1)
- CTPS2 (CTP synthase 2)
- UGDH (UDP-glucose 6-dehydrogenase)
- ANKFN1 (ankyrin repeat and fibronectin type III domain containing 1)
- TET1 (tet methylcytosine dioxygenase 1)
- TGFBR3 (transforming growth factor beta receptor 3)
- ZSCAN18 (zinc finger and SCAN domain containing 18)
- SNCAIP (synuclein alpha interacting protein)
- LOC105370286 (uncharacterized LOC105370286)
- SMCO4 (single-pass membrane protein with coiled-coil domains 4)
- LIMK2 (LIM domain kinase 2)
- LOC101928635
- NR2E1 (nuclear receptor subfamily 2 group E member 1)
- SRGAP1 (SLIT-ROBO Rho GTPase activating protein 1)
- LOC102724668
- CARMIL3 (capping protein regulator and myosin 1 linker 3)
- TYW1 (tRNA-yW synthesizing protein 1 homolog)
- SMAD9 (SMAD family member 9)
- SLC1A6 (solute carrier family 1 member 6)
- NRXN2 (neurexin 2)
- SRM (spermidine synthase)
- RPL13 (ribosomal protein L13)
- NECTIN1 (nectin cell adhesion molecule 1)
- LOC105373935
- NSG1 (neuronal vesicle trafficking associated 1)
- OLFM2 (olfactomedin 2)
- PNCK (pregnancy up-regulated nonubiquitous CaM kinase)
- TEX9 (testis expressed 9)
- POT1-AS1 (POT1 antisense RNA 1)
- SRBD1 (S1 RNA binding domain 1)
- ADCY5 (adenylate cyclase 5)
- ANKRD13A (ankyrin repeat domain 13A)
- ABCB10 (ATP binding cassette subfamily B member 10)
- ZIM2-AS1 (ZIM2 antisense RNA 1)
- TSPYL2 (TSPY like 2)
- LOC102723746
- CLCN4 (Cl-/H+ antiporter 4)
- ADCY7 (adenylate cyclase 7)
- SSTR1 (somatostatin receptor 1)
- AEN (apoptosis enhancing nuclease)
- RAP2B (RAP2B, member of RAS oncogene family)
- RPS23 (ribosomal protein S23)
- CBLB (Cbl proto-oncogene B)
- LOC105377134 (uncharacterized LOC105377134)
- ARK2C (arkadia (RNF111) C-terminal like ring finger ubiquitin ligase 2C)
- ALDH1A2 (aldehyde dehydrogenase 1 family member A2)
- PODXL2 (podocalyxin like 2)
- LOC105377043 (uncharacterized LOC105377043)
- ANKRD50 (ankyrin repeat domain 50)
- PISD (phosphatidylserine decarboxylase)

Down-regulated or lower (37):
- KCNMA1 (potassium calcium-activated channel subfamily M alpha 1)
- ZNF385D (zinc finger protein 385D)
- RUNX1T1 (RUNX1 partner transcriptional co-repressor 1)
- NCALD (neurocalcin delta)
- PCGF5 (polycomb group ring finger 5)
- ASIC2 (acid sensing ion channel subunit 2)
- NR3C2 (nuclear receptor subfamily 3 group C member 2)
- ARHGAP26 (Rho GTPase activating protein 26)
- LRP1B (LDL receptor related protein 1B)
- PTPRR (protein tyrosine phosphatase receptor type R)
- TMEM132B (transmembrane protein 132B)
- ZSWIM6 (zinc finger SWIM-type containing 6)
- HECTD2 (HECT domain E3 ubiquitin protein ligase 2)
- PTPRG (protein tyrosine phosphatase receptor type G)
- GRIN2A (glutamate ionotropic receptor NMDA type subunit 2A)
- GRIK3 (glutamate ionotropic receptor kainate type subunit 3)
- SIPA1L2 (signal induced proliferation associated 1 like 2)
- KCNQ5 (potassium voltage-gated channel subfamily Q member 5)
- CLVS2 (clavesin 2)
- SERPINI1 (serpin family I member 1)
- IL1RAPL1 (interleukin 1 receptor accessory protein like 1)
- LPP (LIM domain containing preferred translocation partner in lipoma)
- GABRB2 (gamma-aminobutyric acid type A receptor subunit beta2)
- COBL (cordon-bleu WH2 repeat protein)
- RASGRF1 (Ras protein specific guanine nucleotide releasing factor 1)
- NTM (neurotrimin)
- TAFA2 (TAFA chemokine like family member 2)
- PDE8B (phosphodiesterase 8B)
- GABRA1 (gamma-aminobutyric acid type A receptor subunit alpha1)
- MED12L (mediator complex subunit 12L)
- KCNAB1 (potassium voltage-gated channel subfamily A regulatory beta subunit 1)
- OSBPL3 (oxysterol binding protein like 3)
- TBC1D4 (TBC1 domain family member 4)
- MEF2C (myocyte enhancer factor 2C)
- ARAP2 (ArfGAP with RhoGAP domain, ankyrin repeat and PH domain 2)
- NTRK3 (neurotrophic receptor tyrosine kinase 3)
- ARID5B (AT-rich interaction domain 5B)
